positive regulation of telomere maintenance via telomere lengthening
Danio rerio, Gene Ontology annotations

Any process that activates or increases the frequency, rate or extent of telomere maintenance via telomere lengthening.

Identifier: GO:1904358
Synonyms: up regulation of telomere maintenance via telomere lengthening; up-regulation of telomere maintenance via telomere lengthening; upregulation of telomere maintenance via telomere lengthening
Parent terms: is a positive regulation of telomere maintenance; is a regulation of telomere maintenance via telomere lengthening
Regulates: positively regulates telomere maintenance via telomere lengthening
Aspect: biological process
Evidence codes: IBA biological aspect of ancestor; IEA electronic annotation

Genes annotated directly (1):
- atm (ATM serine/threonine kinase): involved in, IBA; IEA
